TG(22:1(13Z)/20:4(5Z,8Z,11Z,14Z)/18:3(6Z,9Z,12Z))
Homo sapiens, Harmonizome dataset HMDB Metabolites of Enzymes

Link: http://www.hmdb.ca/metabolites/HMDB51734
Set type: metabolite
Association: protein-metabolite associations by manual literature curation
Measurement: association by literature curation

Genes (34):
APOA1, APOA4, APOA5, APOB, APOC3, APOE, CD36, CEL, CES1, CETP, CPT1A, CPT1B, CPT2, DGAT1, DGAT2, LIPA, LIPC, LIPE, LIPF, LIPG, LPL, MGLL, MOGAT1, MOGAT2, MOGAT3,
MTTP, P4HB, PLB1, PNLIP, PNLIPRP1, PNLIPRP2, PNPLA3, PNPLA4, SLC27A1
